Organism: Mus musculus
Source: Alliance of Genome Resources curated wild-type expression
Aspect: anatomical structure

Genes expressed here (23):
- Aldh1l1 (aldehyde dehydrogenase 1 family, member L1): (TS28, RNA in situ)
- Hhex (hematopoietically expressed homeobox): (TS28, RNA in situ)
- Fxyd2 (FXYD domain-containing ion transport regulator 2): (TS28, RNA in situ)
- Ctnnb1 (catenin beta 1): (TS28, RNA in situ)
- C1qbp (complement component 1, q subcomponent binding protein): (TS28, RNA in situ)
- Slc12a1 (solute carrier family 12, member 1): (TS28, RNA in situ)
- Pole3 (polymerase (DNA directed), epsilon 3 (p17 subunit)): (TS27, RNA in situ)
- Umod (uromodulin): (TS28, RNA in situ) PMID:18618131
- Slc8a1 (solute carrier family 8 (sodium/calcium exchanger), member 1): (TS28, RNA in situ)
- Pax8 (paired box 8): (TS28, RNA in situ)
- Me3 (malic enzyme 3, NADP(+)-dependent, mitochondrial): (TS28, RNA in situ)
- Ttr (transthyretin): (TS28, RNA in situ)
- Aggf1 (angiogenic factor with G patch and FHA domains 1): (TS27, RNA in situ)
- Lig1 (ligase I, DNA, ATP-dependent): (TS28, RNA in situ)
- Mt1 (metallothionein 1): (TS28, RNA in situ)
- Lef1 (lymphoid enhancer binding factor 1): (TS27, RNA in situ)
- Tfap2b (transcription factor AP-2 beta): (TS27, RNA in situ)
- Dlst (dihydrolipoamide S-succinyltransferase): (TS28, RNA in situ)
- Casr (calcium-sensing receptor): (TS26, RNA in situ)
- Slc5a3 (solute carrier family 5 (inositol transporters), member 3): (TS28, RNA in situ)
- Ccnd1 (cyclin D1): (TS28, RNA in situ)
- Mecom (MDS1 and EVI1 complex locus): (TS27, RNA in situ)
- Spp1 (secreted phosphoprotein 1): (TS28, RNA in situ) PMID:18618131

Structure: premacula segment of distal straight tubule of outer medulla
Identifier: EMAPA:28331
Parent terms: part of loop of Henle, outer medullary portion
